Structure: muscle cell of abdominal 7 ventral oblique muscle 2
Species: Drosophila melanogaster
Database: Alliance of Genome Resources curated wild-type expression
Description: Any muscle cell (FBbt:00005074) that is part of some abdominal 7 ventral oblique muscle 2 (FBbt:00058731).
Identifier: FBbt:00000928
Synonyms: A7 VO2 cell
Parent terms: is a muscle cell of A1-7 ventral oblique muscle 2; is a abdominal 7 ventral oblique muscle cell; part of abdominal 7 ventral oblique muscle 2

Genes expressed here (1):
- mtSSB (mitochondrial single stranded DNA-binding protein): (larval stage, immunohistochemistry) PMID:1460464
